Organism: Homo sapiens
Source: MSigDB 2026.2.Hs, GO biological process

Members (121):
H2BC11, NFKB1, RRAGA, HSPA1A, ST18, SHARPIN, TP53, PYDC2, TRAF5, ADAM10, AIM2, TMC8, ADAM17, TRAF6, ACTN4, SPPL2A, SYK, TNFRSF14, MIR24-1, PYDC1, NR1H4, TRADD, TAX1BP1, FAS, PTPN2,
NAIP, COMMD7, NRDC, TNFRSF25, TXNDC17, TRAF3, CARD14, HSPA1B, EIF5A, PYCARD, CCDC3, TNFRSF4, IKBKB, TRAIP, MIR21, MIR27B, TNFRSF1A, SPATA2, MAPKAPK2, ZNF675, NSMAF, TNFRSF17, TRIM27, TNFSF13B, RFFL,
TNFRSF11A, RELA, BIRC7, FOXO3, OTULIN, DAB2IP, TRAF1, TNFRSF18, LIMS1, TRAF2, CD70, APOA1, CDK5R1, NR2C2, NLRP2B, TNFRSF1B, CASP8, TIFA, HIPK1, CARD16, MIR1246, BIRC8, GPS2, PRKN, BIRC3,
PPP2CB, ILK, BIRC2, DICER1, TNFAIP3, UBE2K, F2RL1, MIR152, TRAF3IP2, ULK1, CASP1, MIR130A, CASP4, PLVAP, PTK2B, TNFRSF13C, TNFSF11, GAS6, LAPTM5, TNFRSF19, STAT1, XIAP, CPNE1, TRIM32, MIR125B1,
SPHK1, MIB2, TMSB4X, ANXA4, TNFSF18, MIR34A, PELI3, SPPL2B, TNF, RIPK1, JAK2, GSTP1, ADIPOQ, EDA2R, CYLD, CARD8, NOL3, CHUK, MMP8, USP7, NFKBIA

Gene list: GOBP_TUMOR_NECROSIS_FACTOR_MEDIATED_SIGNALING_PATHWAY
tumor necrosis factor-mediated signaling pathway
Exact source: GO:0033209
